# female gamete generation (GO:0007292)

Organism: Caenorhabditis elegans
Source: WormEnrichr library GO Biological Process GeneRIF Predicted zscore
Set type: genes predicted for the term from their co-expression with genes already linked to it

Genes (200):
acly-2, acs-13, ani-1, athp-1, B0511.12, C01F1.6, C06A1.4, C08F8.3, C14B1.7, C27D9.1, C32D5.10, C50B6.3, C50E3.5, cbd-1, ced-3, cey-2, cgh-1, chs-1, cin-4, citk-2, clk-2, cpar-1, cpb-3, cpg-1, cpg-2,
crml-1, cye-1, cyp-31A2, D1044.6, deps-1, dgtr-1, dna-2, drp-1, duo-1, ect-2, efa-6, egg-1, egg-2, egg-3, egg-4, egg-5, egg-6, elli-1, F23D12.2, F26G1.1, F31F6.1, F31F6.2, F31F6.3, F33E11.3, F45F2.10,
F54E12.2, F55A12.5, F56C9.10, F56C9.6, gfat-1, gfat-2, gla-3, gld-3, gld-4, gln-5, glp-1, gsox-1, H04D03.2, H05L14.2, hcp-1, herd-1, him-1, hira-1, hpo-40, hrde-1, icp-1, ifet-1, ima-1, ima-2, inpp-4B,
ints-2, isw-1, K09D9.12, K09E3.7, K11H3.4, K11H3.8, K12D12.5, kca-1, kin-4, klc-1, klp-19, lat-1, let-711, let-99, lex-1, lotr-1, M04F3.5, M106.2, maco-1, maph-1.2, mcm-2, mel-28, memi-1, memi-2, memi-3,
mex-1, mex-5, mip-1, mip-2, mre-11, mrp-4, mrp-7, msh-2, msh-6, mut-7, nefr-1, nemp-1, nmy-2, nos-1, nos-3, npp-10, npp-14, npp-3, npp-6, npp-7, npp-9, ntl-2.2, oops-1, orc-1, par-3,
par-4, parp-1, perm-1, pgap-1, pid-5, plk-1, plk-3, pold-1, pole-1, prg-1, ptc-1, puf-10, puf-11, puf-3, puf-5, pup-2, R10H10.7, R119.1, rad-54.L, rcor-1, rga-3, rict-1, rme-2, rmh-1, rnp-8,
rpn-2, rskn-1, samp-1, scc-1, sel-5, sep-1, smc-4, smc-6, sqv-5, srgp-1, sumv-1, sun-1, T07C4.3, T19B4.5, T24D1.3, tbc-2, tbcd-1, tim-1, trcs-2, ubxn-6, ufd-3, unc-71, usip-1, usp-4, usp28,
W04A8.6, W06B4.1, wago-1, wago-4, wdr-5.3, wee-1.3, wrn-1, xnd-1, xpf-1, Y41D4B.4, Y43E12A.3, Y48G1BL.5, Y48G1C.8, Y53C12A.11, Y53F4B.9, Y56A3A.16, Y57A10A.31, Y59A8B.21, Y65A5A.2, zif-1, zim-3, ZK688.5, ztf-20, zwl-1, zyg-9
